Organism: Homo sapiens
Source: Harmonizome dataset DisGeNET Gene-Disease Associations
Set type: disease
Association: gene-disease associations curated from genetic association studies
Measurement: genetic association by data aggregation from genome-wide association and other genetic association studies

Genes (13):
MAOB, MAOA, PRKDC, TNF, GABRB1, TSPO, OPRM1, GABRG2, GABRA1, GC, LTA, GLUL, NOS1

Set: Fulminant Hepatic Failure With Cerebral Edema
Link: https://www.disgenet.org/browser/0/1/0/C0751197
